Organism: Macaca mulatta
Source: Gene Ontology annotations
Aspect: biological process
Evidence codes: IBA biological aspect of ancestor; IEA electronic annotation; ISS sequence or structural similarity

Genes annotated directly (3):
- NUDT7 (nudix hydrolase 7): involved in, IBA; ISS
- NUDT8 (nudix hydrolase 8): involved in, IBA
- VNN1 (vanin 1): involved in, IEA

GO term: coenzyme A catabolic process
The chemical reactions and pathways resulting in the breakdown of coenzyme A, 3'-phosphoadenosine-(5')diphospho(4')pantatheine, an acyl carrier in many acylation and acyl-transfer reactions in which the intermediate is a thiol ester.
Identifier: GO:0015938
Synonyms: CoA catabolism; coenzyme A breakdown; coenzyme A catabolism; coenzyme A degradation
Parent terms: is a coenzyme A metabolic process; is a sulfur compound catabolic process; is a purine-containing compound catabolic process; is a nucleoside phosphate catabolic process
